Organism: Homo sapiens
Source: Harmonizome dataset Reactome Pathways 2024
Set type: pathway
Association: protein-pathway associations from curated pathways
Measurement: association by literature curation

Genes (119):
ABCA1, ABCB4, ACADM, ACOX1, ACSL1, AGT, AHR, AHRR, ALAS1, ANGPTL4, ANKRD1, APOA1, APOA2, APOA5, ARNT, ARNT2, BMAL1, CARM1, CCNC, CD36, CDK19, CDK8, CHD9, CLOCK, CPT1A,
CPT2, CREBBP, CYP1A1, CYP4A11, CYP7A1, EP300, ESRRA, FABP1, FADS1, FAM120B, FDFT1, FHL2, G0S2, GLIPR1, GPS2, GRHL1, HDAC3, HELZ2, HMGCR, HMGCS1, HMGCS2, ME1, MED1, MED10, MED11,
MED12, MED13, MED13L, MED14, MED15, MED16, MED17, MED18, MED19, MED20, MED21, MED22, MED23, MED24, MED25, MED26, MED27, MED28, MED29, MED30, MED31, MED4, MED6, MED7, MED8,
MED9, MTF1, NCOA1, NCOA2, NCOA3, NCOA6, NCOR1, NCOR2, NFYA, NFYB, NFYC, NPAS2, NR1D1, NR1H2, NR1H3, NR1H4, NRF1, PEX11A, PLIN2, PPARA, PPARG, PPARGC1A, PPARGC1B, RGL1, RORA,
RXRA, RXRB, SIN3A, SIN3B, SLC27A1, SMARCD3, SP1, SREBF1, SREBF2, SULT2A1, TBL1X, TBL1XR1, TGS1, THRAP3, TIAM2, TNFRSF21, TRIB3, TXNRD1, UGT1A9

Gene set: Regulation of lipid metabolism by PPARalpha
Link: https://reactome.org/PathwayBrowser/#/R-HSA-400206
